Organism: Homo sapiens
Source: miEAA, miRBase Seed family mature

microRNAs (2):
hsa-miR-4481 hsa-miR-4745-5p

microRNA set: GAGUGGG
